microRNA set: Herc2
Species: Mus musculus
Database: miEAA, NPInter mature

microRNAs (24):
mmu-miR-7003-5p, mmu-miR-150-3p, mmu-miR-3470a, mmu-miR-3474, mmu-miR-669h-3p, mmu-miR-877-3p, mmu-miR-532-3p, mmu-miR-467f, mmu-miR-107-3p, mmu-miR-31-3p, mmu-miR-22-3p, mmu-miR-24-1-5p, mmu-miR-448-3p, mmu-miR-452-3p, mmu-miR-1896, mmu-miR-463-3p, mmu-miR-1199-5p, mmu-miR-491-5p, mmu-miR-433-3p, mmu-miR-669k-3p, mmu-miR-15a-3p, mmu-miR-103-3p, mmu-miR-484, mmu-miR-466f-3p
